Gene set: IKZF1 human tf ARCHS4 coexpression
Species: Homo sapiens
Database: Enrichr library ARCHS4 TFs Coexp
Set type: genes whose expression correlates most with the named gene across public RNA-seq samples
Resource: http://amp.pharm.mssm.edu/archs4

Genes (299):
ABCA7, AC013264.1, ACAP1, ADCY7, ADGRE5, AKAP13, AKNA, ALOX5, ANKRD44, AOAH, APBB1IP, ARAP1, ARHGAP25, ARHGAP27, ARHGAP30, ARHGAP4, ARHGAP45, ARHGAP9, ARHGDIB, ARHGEF1, ARHGEF18, ARHGEF6, ARRB2, ATM, ATP2A3,
ATXN7, BCL11B, BTG1, BTK, BTN3A1, BTN3A3, C11orf21, CARD11, CARD8, CARMIL2, CASP4, CASP8, CCDC69, CCDC88B, CCDC88C, CCND3, CD244, CD247, CD28, CD300A, CD37, CD3E, CD4, CD48, CD5,
CD53, CD6, CD7, CDC42SE1, CELF2, CFP, CHST11, CIITA, CLEC2D, CNTRL, CORO1A, CSF2RB, CSK, CTB-133G6.1, CTD-2207O23.3, CTSS, CYBC1, CYLD, CYTH1, CYTH4, CYTIP, DBNL, DDX17, DEF6, DENND1C,
DENND2D, DENND4B, DIAPH1, DNAH1, DOCK10, DOCK11, DOCK2, DOCK8, DOK3, DPEP2, EFHD2, EMB, EML3, ETS1, EVI2B, EVL, FAM53B, FAM78A, FCMR, FGD3, FGL2, FGR, FLI1, FMNL1, FNBP1,
FYB1, GBP2, GIMAP1, GIMAP1-GIMAP5, GIMAP4, GIMAP5, GIMAP6, GIMAP8, GMIP, GNAI2, GPR174, GPSM3, GRAP, GRAPL, GRK2, GRK6, GVINP1, HCLS1, HLA-A, HLA-B, HLA-E, ICAM3, IFI16, IKZF3, IL10RA,
IL16, IL17RA, IL4R, IL6R, IL7R, INPP4A, INPP5D, IRF1, ITGA4, ITGAL, ITGB2, ITK, JADE2, JAK1, JAK3, JAML, KCNA3, KCNAB2, KIAA0040, KLF13, KLF2, LAPTM5, LCP1, LCP2, LEF1,
LILRA2, LIMD2, LNPEP, LRCH4, LSP1, LYN, MAP3K1, MAP3K3, MARF1, MBNL1, MLLT6, MOB3A, MPEG1, MSN, MYO1F, MYO1G, MYO9B, NBEAL2, NCF2, NCKAP1L, NFATC2, NFATC3, NLRC3, NLRC5, NLRP1,
NOP53, NUP210, OGT, P2RY8, PACS1, PARP8, PARVG, PBXIP1, PDE7A, PIK3AP1, PIK3CD, PIK3CG, PIK3IP1, PIK3R5, PLCB2, PLEKHA2, PPM1M, PPP1R18, PPP6R1, PREX1, PRKCB, PRKCH, PRKD2, PSD4, PSTPIP1,
PTK2B, PTPN6, PTPN7, PTPRC, PTPRCAP, PTPRJ, RAC2, RASA3, RASAL3, RASGRP1, RASGRP2, RASSF2, RASSF3, RASSF5, RBL2, RCSD1, RESF1, RGS14, RGS19, RIN3, RIPOR2, RNF166, RNF213, RNF44, RNPEPL1,
RP11-1094M14.8, RP11-488L18.4, RP11-564A8.8, RP11-686D22.10, RPS6KA1, RUNX3, S1PR4, SAMHD1, SASH3, SELL, SELPLG, SEMA4D, SEPTIN1, SEPTIN6, SEPTIN9, SETD1B, SF1, SH3BP1, SIPA1, SIRPB2, SLC12A6, SLFN5, SMAP2, SMCHD1, SNX20,
SORL1, SP110, SPN, SPOCK2, SSH2, STARD5, STAT5B, STAT6, STK10, STK17B, STK38, STK4, STXBP2, SUN2, SYK, SYNE3, TAGAP, TAP1, TAP2, TBC1D10C, TCF7, TEP1, TGFB1, THEMIS2, TLR1,
TLR8, TMC6, TMC8, TMEM154, TMEM71, TNFRSF14, TNFRSF1B, TRAF3IP3, TRANK1, TRAPPC10, TRAV23DV6, TRIM38, TTC7A, TXNIP, TYK2, UBA7, UNC13D, VAV1, VSIR, WAS, XPO6, ZAP70, ZNF276, ZNF831
